# GO0060662 salivary gland cavitation

Organism: Mus musculus
Source: miEAA, miRWalk GO mature

microRNAs (3):
- mmu-miR-124-3p
- mmu-miR-17-5p
- mmu-miR-425-5p
